# ZZZ3 (zinc finger ZZ-type containing 3)

Organism: Homo sapiens
Source: ChEA3 tissue library, adipose
Content: genes co-expressed with the factor in samples of this tissue

Co-expressed genes (300):
TAF2 FNDC3A SMARCAD1 PRKD3 WASHC4 DNAJC13 TOGARAM1 CDC27 TRPM7 CHM ZBTB38 ATP11C SOCS6 ZBTB11 CAND1 SKIC3 FKTN ZBTB24 TPP2 MIB1 ANKIB1 TEX10 ZDBF2 EXOC8 ZBTB41
SPAST LTN1 USP45 SOCS4 HCFC2 CAMSAP2 LIN54 KLHL28 RLIM ZNF148 DPY19L3 TGS1 EDEM3 PIBF1 ZFR BLTP3B STAM2 TRIM23 VIRMA KIAA1586 STAG1 ANKRD13C USP46 SLC30A9 APPBP2
N4BP2 PHF20L1 PDS5A SLC26A2 ZNF644 DIS3 NOC3L FBXO30 ZMYM1 SMAD5 PRPF40A ARHGAP12 ACAP2 MAN2A1 ZC3H12C KLHL9 SNX14 RBM12 GTF3C4 CCNT1 ZNF354C TRIP12 TCF12 ZNF623 HEATR1
HAUS6 AP4E1 SRFBP1 USP38 CHML MTAP RAB3GAP2 HYCC1 DCAF17 GMPS ITCH KIDINS220 XPO4 EFR3A APPL1 RB1CC1 INTS8 OTULIN AFF4 MSH6 UTP20 UBE3A ZNF197 DOCK7 PWWP2A
TRMT5 ZNF616 UTP23 RBAK MTREX PTAR1 SLC35F5 CHIC1 PPIP5K2 TMTC3 XIAP ANKRD28 PLEKHA8 ZNF451 TASOR2 MSANTD4 EIF2AK4 IFT80 ALS2 RASSF8 NEK1 ZNF184 ZNF614 SETX PPP2R3A
ZNF484 USO1 LRRC58 NPAT MED17 ARHGAP5 RIMOC1 ASB7 MYNN RIF1 UTP25 SRPK2 ZNF81 TMEM67 UGGT2 ZKSCAN5 FBXO38 CLOCK SEC24A REV3L ZNF12 BTBD7 ERCC6L2 G3BP1 JMY
CLCN3 MED21 MTDH DNAJC16 TBC1D23 DNAJC24 CARNMT1 ATM SOCS5 ZNF486 ATG2B ZMYM4 CLTC ZNF146 SPG11 FANCM TBC1D19 SLF1 ZNF286A MINDY2 MAP3K7 SLC35A5 BBX IFT81 PUS7L
INTS2 BCLAF1 ICE1 SMARCA5 RAB3GAP1 CEBPZ YES1 ZNF800 RAB8B ZNF280C PUM3 PRDM5 BBS7 DYNC2H1 ZNF260 RPS6KC1 TMEM65 FBXO28 TUT7 RELCH AP3B1 RC3H2 SPICE1 RLIG1 ARL5B
IPO7 TBK1 NKAPD1 LRCH2 DZIP3 SGTB RNMT GTPBP10 ZNF227 PAQR3 TRAPPC11 SBNO1 TP53BP1 G2E3 ZNF639 SLC30A4 CDK17 SEC31A KDM5A KLF12 MPHOSPH9 KIAA0586 CAPRIN1 BACH1 ZBTB6
DDX6 SEC23IP MED13 TMEM181 NUFIP2 DNAJC3 CEP290 TAF1B FEM1C QSER1 ADAM17 ARFGEF1 LMAN1 PPAT HECTD1 TNKS B3GALNT2 RAPGEF6 NUP58 TRMT11 FNDC3B TASOR PHAX OSBPL8 ADAM10
GNAI3 MAP4K5 ZNF770 MFAP3 TMEM106B SPTY2D1 SPAG9 NCKAP1 SP3 SLK PHF20 KRR1 CDK13 GALNT4 SCLT1 COPB1 GSTCD REST ZNF776 VPS50 DIP2B TBL1XR1 TBCEL PDE7B ELP2
LMBRD2 UBR1 PCNX4 USP47 NCOA3 BNC2 ZNF654 EPRS1 UBR5 ZC3HAV1L ARL5A XRN1 SSR1 RLF ZBTB21 LRP6 MAPK6 DMXL1 TRAF6 AQR ZFYVE9 TTC21B ZNF17 IBTK IFT74
